UDP-N-acetylglucosamine metabolic process
Bos taurus, Gene Ontology annotations

The chemical reactions and pathways involving UDP-N-acetylglucosamine, a substance composed of N-acetylglucosamine, a common structural unit of oligosaccharides, in glycosidic linkage with uridine diphosphate.

Identifier: GO:0006047
Synonyms: UDP-N-acetylglucosamine metabolism
Parent terms: is a amino sugar metabolic process; is a nucleotide-sugar metabolic process
Child terms with annotated genes: UDP-N-acetylglucosamine biosynthetic process (7)
Aspect: biological process
Evidence codes: IEA electronic annotation

Genes annotated directly (1):
- GNE (glucosamine (UDP-N-acetyl)-2-epimerase/N-acetylmannosamine kinase): involved in, IEA

Further genes annotated to more specific terms (7):
GFPT1, GFPT2, GNPDA1, GNPDA2, GNPNAT1, PGM3, UAP1
